Organism: Schizosaccharomyces pombe
Source: Gene Ontology annotations
Aspect: cellular component
Evidence codes: IBA biological aspect of ancestor; IPI physical interaction

Genes annotated directly (2):
- mob1: part of, IPI PMID:10769201; IPI with sid2 PMID:10837231
- sid2 (serine/threonine protein kinase (NDR family) Sid2): part of, IPI PMID:10769201; IPI with mob1 PMID:10837231; IBA

GO term: Sid2-Mob1 complex
A protein complex that contains a protein kinase (Sid2 in S. pombe) and its regulatory subunit (Mob1). The Sid2p-Mob1p kinase complex is a component of the septation initiation network in fission yeast (called the mitotic exit network in S. cerevisiae) and is required for cytokinesis. The analogous complex in S. cerevisiae is called Dbf2p-Mob1p complex.
Identifier: GO:0034973
Synonyms: Dbf2p-Mob1p complex; Sid2-Mob1 kinase complex; Sid2p-Mob1p complex
Parent terms: is a protein-containing complex; part of cytoplasm
